ROTIGOTINE
Homo sapiens, Probes & Drugs

Targets (26):
- ACHE (acetylcholinesterase (Yt blood group)): biochemical pActivity 4.58
- ADORA3 (adenosine A3 receptor): biochemical pActivity 4.62
- ADRA1A (adrenoceptor alpha 1A): cellular pActivity 8.48
- ADRA2A (adrenoceptor alpha 2A): cellular pActivity 5.43
- ADRA2B (adrenoceptor alpha 2B): antagonist; biochemical pActivity 6.89
- ADRA2C (adrenoceptor alpha 2C): biochemical pActivity 6.4
- CHRM1 (cholinergic receptor muscarinic 1): biochemical pActivity 4.6
- CNR1 (cannabinoid receptor 1): cellular pActivity 4.7
- DRD1 (dopamine receptor D1): agonist; biochemical pActivity 5.6; cellular pActivity 8.28
- DRD2 (dopamine receptor D2): agonist; drug target
- DRD3 (dopamine receptor D3): agonist; biochemical pActivity 8.4; cellular pActivity 8.4
- DRD4 (dopamine receptor D4): agonist; biochemical pActivity 7.26; cellular pActivity 7.26
- DRD5 (dopamine receptor D5): agonist; biochemical pActivity 6.0
- GHSR (growth hormone secretagogue receptor): biochemical pActivity 4.54
- HRH1 (histamine receptor H1): biochemical pActivity 5.37
- HTR1A (5-hydroxytryptamine receptor 1A): agonist; cellular pActivity 6.17
- HTR2A (5-hydroxytryptamine receptor 2A): cellular pActivity 6.34
- HTR2B (5-hydroxytryptamine receptor 2B): cellular pActivity 6.37
- KCNH2 (potassium voltage-gated channel subfamily H member 2): biochemical pActivity 5.42
- OPRD1 (opioid receptor delta 1): biochemical pActivity 4.6
- OPRM1 (opioid receptor mu 1): biochemical pActivity 5.07
- PTGS2 (prostaglandin-endoperoxide synthase 2): biochemical pActivity 4.77
- SLC29A1 (solute carrier family 29 member 1 (Augustine blood group)): biochemical pActivity 4.54
- SLC6A2 (solute carrier family 6 member 2): biochemical pActivity 5.29
- SLC6A3 (solute carrier family 6 member 3): biochemical pActivity 5.89
- SLC6A4 (solute carrier family 6 member 4): biochemical pActivity 5.11
